Organism: Sus scrofa
Source: Gene Ontology annotations
Aspect: cellular component
Evidence codes: IBA biological aspect of ancestor; IEA electronic annotation

Genes annotated directly (4):
- SRP14: part of, IEA; IBA
- SRP19: part of, IBA; IEA
- SRP72: part of, IBA; IEA
- SRP9: part of, IBA

Genes annotated directly: part of, IEA (9):
LOC102723301, SRP54, SRP68, Sus scrofa (pig) Metazoan signal recognition particle RNA (ENSSSCG00000023774.3), Sus scrofa (pig) Metazoan signal recognition particle RNA (ENSSSCG00000024209.3), Sus scrofa (pig) Metazoan signal recognition particle RNA (ENSSSCG00000024387.2), Sus scrofa (pig) Metazoan signal recognition particle RNA (ENSSSCG00000026069.3), Sus scrofa (pig) Metazoan signal recognition particle RNA (ENSSSCG00000033205.2), Sus scrofa (pig) Metazoan signal recognition particle RNA (multiple genes)

Complexes and other annotated entities (63):
- Metazoan signal recognition particle RNA (ENSSSCG00070029335.1): part of, IEA
- Metazoan signal recognition particle RNA (ENSSSCG00005023088.1): part of, IEA
- Metazoan signal recognition particle RNA (ENSSSCG00070030101.1): part of, IEA
- Metazoan signal recognition particle RNA (ENSSSCG00015079585.1, ENSSSCG00040038760.1, ENSSSCG00060076296.1, ENSSSCG00065010300.1): part of, IEA
- Metazoan signal recognition particle RNA (ENSSSCG00030051354.1): part of, IEA
- Metazoan signal recognition particle RNA (ENSSSCG00040057168.1, ENSSSCG00060006871.1): part of, IEA
- Metazoan signal recognition particle RNA (ENSSSCG00030033331.1): part of, IEA
- Metazoan signal recognition particle RNA (ENSSSCG00030005920.1): part of, IEA
- Metazoan signal recognition particle RNA (ENSSSCG00030065546.1): part of, IEA
- Metazoan signal recognition particle RNA (ENSSSCG00035013761.1, ENSSSCG00055028264.1): part of, IEA
- Metazoan signal recognition particle RNA (ENSSSCG00065049683.1): part of, IEA
- Metazoan signal recognition particle RNA (multiple genes): part of, IEA
- Metazoan signal recognition particle RNA (ENSSSCG00070028261.1): part of, IEA
- Metazoan signal recognition particle RNA (ENSSSCG00040036582.1): part of, IEA
- Metazoan signal recognition particle RNA (ENSSSCG00025046682.1, ENSSSCG00035040835.1, ENSSSCG00045027435.1): part of, IEA
- Metazoan signal recognition particle RNA (ENSSSCG00070018532.1): part of, IEA
- Metazoan signal recognition particle RNA (ENSSSCG00015054087.1, ENSSSCG00030034682.1, ENSSSCG00040058131.1): part of, IEA
- Metazoan signal recognition particle RNA (ENSSSCG00055011404.1): part of, IEA
- Metazoan signal recognition particle RNA (ENSSSCG00040010618.1, ENSSSCG00050037731.1): part of, IEA
- Metazoan signal recognition particle RNA (ENSSSCG00060031650.1): part of, IEA
- Metazoan signal recognition particle RNA (ENSSSCG00005032819.1, ENSSSCG00015029472.1, ENSSSCG00060031599.1): part of, IEA
- Metazoan signal recognition particle RNA (ENSSSCG00030062650.1): part of, IEA
- Metazoan signal recognition particle RNA (ENSSSCG00015001095.1): part of, IEA
- Metazoan signal recognition particle RNA (ENSSSCG00025068477.1): part of, IEA
- Metazoan signal recognition particle RNA (ENSSSCG00045007888.1): part of, IEA
- Metazoan signal recognition particle RNA (ENSSSCG00070001003.1): part of, IEA
- Metazoan signal recognition particle RNA (ENSSSCG00045002565.1, ENSSSCG00050062869.1, ENSSSCG00060053958.1): part of, IEA
- Metazoan signal recognition particle RNA (ENSSSCG00040030321.1): part of, IEA
- Metazoan signal recognition particle RNA (ENSSSCG00005016757.1): part of, IEA
- Metazoan signal recognition particle RNA (ENSSSCG00030067402.1): part of, IEA
- Metazoan signal recognition particle RNA (ENSSSCG00050056107.1): part of, IEA
- Metazoan signal recognition particle RNA (ENSSSCG00050023836.1): part of, IEA
- Metazoan signal recognition particle RNA (ENSSSCG00005029357.1, ENSSSCG00050075941.1, ENSSSCG00055030440.1, ENSSSCG00060057394.1): part of, IEA
- Metazoan signal recognition particle RNA (ENSSSCG00060056757.1): part of, IEA
- Metazoan signal recognition particle RNA (ENSSSCG00055011003.1): part of, IEA
- Metazoan signal recognition particle RNA (ENSSSCG00005039264.1, ENSSSCG00040072100.1): part of, IEA
- Metazoan signal recognition particle RNA (ENSSSCG00015049023.1): part of, IEA
- Metazoan signal recognition particle RNA (ENSSSCG00050076109.1): part of, IEA
- lncRNA (ENSSSCG00070024851.1): part of, IEA
- Metazoan signal recognition particle RNA (ENSSSCG00055010988.1): part of, IEA
- Metazoan signal recognition particle RNA (ENSSSCG00055026056.1): part of, IEA
- Metazoan signal recognition particle RNA (ENSSSCG00035019679.1): part of, IEA
- Metazoan signal recognition particle RNA (ENSSSCG00005038461.1, ENSSSCG00060034475.1): part of, IEA
- lncRNA (ENSSSCG00050005910.1): part of, IEA
- Metazoan signal recognition particle RNA (ENSSSCG00035022018.1): part of, IEA
- signal recognition particle RNA: part of, IEA
- Metazoan signal recognition particle RNA (ENSSSCG00015004317.1, ENSSSCG00030056794.1, ENSSSCG00040027821.1): part of, IEA
- Metazoan signal recognition particle RNA (ENSSSCG00070002492.1): part of, IEA
- Metazoan signal recognition particle RNA (ENSSSCG00070001461.1): part of, IEA
- Metazoan signal recognition particle RNA (ENSSSCG00065039739.1): part of, IEA
- Metazoan signal recognition particle RNA (ENSSSCG00025076462.1): part of, IEA
- Metazoan signal recognition particle RNA (ENSSSCG00040010236.1): part of, IEA
- Metazoan signal recognition particle RNA (ENSSSCG00015043978.1, ENSSSCG00060053977.1): part of, IEA
- Metazoan signal recognition particle RNA (ENSSSCG00070003562.1): part of, IEA
- Metazoan signal recognition particle RNA (ENSSSCG00070015657.1): part of, IEA
- Metazoan signal recognition particle RNA (ENSSSCG00030067391.1, ENSSSCG00060008838.1): part of, IEA
- Metazoan signal recognition particle RNA (ENSSSCG00050041205.1): part of, IEA
- Metazoan signal recognition particle RNA (ENSSSCG00025057217.1): part of, IEA
- Metazoan signal recognition particle RNA (ENSSSCG00005035882.1, ENSSSCG00050035640.1): part of, IEA
- Metazoan signal recognition particle RNA (ENSSSCG00070025642.1): part of, IEA
- Metazoan signal recognition particle RNA (ENSSSCG00005037163.1): part of, IEA
- Metazoan signal recognition particle RNA (ENSSSCG00005020887.1): part of, IEA
- Metazoan signal recognition particle RNA (ENSSSCG00070025597.1): part of, IEA

GO term: signal recognition particle, endoplasmic reticulum targeting
A ribonucleoprotein particle of 325 kDa composed of a 7S (300 nucleotide) RNA molecule and a complex of six different polypeptides. This binds both to the N-terminal signal peptide for proteins destined for the endoplasmic reticulum as they emerge from the large ribosomal subunit and also to the ribosome. This binding arrests further translation thereby preventing the proteins from being released into the cytosol. The SRP-ribosome complex then diffuses to the endoplasmic reticulum where it is bound to the signal recognition particle receptor, which allows resumption of protein synthesis and facilitates the passage of the growing polypeptide chain through the translocon. Through a process involving GTP hydrolysis, the SRP-SRP receptor complex dissociates and SRP returns to the cytosol. Of the six polypeptides of SRP the 54 kDa subunit (SRP54) is the central player. It contains an N-terminal GTPase domain and a C-terminal domain that binds directly to the signal peptide and the SRP RNA. Examples of this component are found in Mus musculus, Saccharomyces cerevisiae and Arabidopsis thaliana.
Identifier: GO:0005786
Synonyms: signal sequence receptor complex; SRP
Parent terms: is a signal recognition particle
